GO term: thiazole biosynthetic process
Species: Arabidopsis thaliana
Database: Gene Ontology annotations
Description: The chemical reactions and pathways resulting in the formation of a thiazole, a five-membered heterocyclic ring structure containing a sulfur in the 1-position and a nitrogen in the 3-position.
Identifier: GO:0052837
Synonyms: thiazole anabolism; thiazole biosynthesis; thiazole formation; thiazole synthesis
Parent terms: is a sulfur compound biosynthetic process; is a thiazole metabolic process
Aspect: biological process
Evidence codes: IBA biological aspect of ancestor; IEA electronic annotation

Genes annotated directly (1):
- THI1 (thiazole biosynthetic enzyme, chloroplast (ARA6) (THI1) (THI4)): involved in, IBA; IEA
